# WAY-612698

Organism: Homo sapiens
Source: Probes & Drugs

Targets (6):
- ALDH1A1 (aldehyde dehydrogenase 1 family member A1): biochemical pActivity 6.2
- AMPC: biochemical pActivity 6.15
- FTL (ferritin light chain): biochemical pActivity 4.4
- HSD17B10 (hydroxysteroid 17-beta dehydrogenase 10): biochemical pActivity 4.9
- RORC (RAR related orphan receptor C): biochemical pActivity 4.53
- TGR: biochemical pActivity 5.4
